HPO Gene-Disease Associations
Organism: Homo sapiens
Source: Harmonizome
Phenotype-causing gene mutations of human phenotypes from disease knowledgebases

aplasia of the proximal phalanges of the hand: BMPR1B
polydactyly affecting the 3rd finger: FGFR2, TWIST1
abnormality of histidine metabolism: AASS
  An abnormality of a histidine metabolic process. (Human Phenotype Ontology, HP_0010904)
restrictive heart failure: DES
depletion of mitochondrial dna in liver: DGUOK
  An abnormal reduction in the number of mitochondria in hepatocytes. (Human Phenotype Ontology, HP_0006581)
elevated systolic blood pressure: AGTR1, AVPR2, PNMT, PTGIS
  Abnormal increase in systolic blood pressure. (Human Phenotype Ontology, HP_0004421)
weakness of long finger extensor muscles: MYH7
respiratory failure requiring assisted ventilation: IGHMBP2, MTM1
cleft of chin: FGFR2, TWIST1
  Incomplete fusion of the chin, resulting from a developmental defect and manifesting as a midline cleft or fissure of the chin. (Human Phenotype Ontology, HP_0011323)
pigmentation of the sclera: HGD
supravalvular aortic stenosis: ELN, FBLN5
large iliac wings: B3GALT6
  Increased size of the ilium ala. (Human Phenotype Ontology, HP_0008818)
agenesis of lateral incisor: B3GLCT, BLM, NAA10
parietal bossing: PTCH1, PTCH2, PTPN11, RUNX2, SUFU
  Parietal bossing is a marked prominence in the parietal region. (Human Phenotype Ontology, HP_0000242)
ventricular preexcitation: GAA, LAMP2, MTFMT, PRKAG2, TSC1, TSC2
  An abnormality in which the cardiac ventricles depolarize too early as a result of an abnormality of cardiac conduction pathways such as an accessory pathway. (Human Phenotype Ontology, HP_0004309)
aplasia of the nose: SIX3
  Complete absence of all nasal structures. (Human Phenotype Ontology, HP_0009927)
cerebral white matter atrophy: AIMP1, ATP8A2, HYCC1, HSD17B4, L2HGDH, LMNB1
  The presence of atrophy (wasting) of the cerebral white matter. (Human Phenotype Ontology, HP_0012762)
peripheral pulmonary artery stenosis: IFT43, JAG1, MGP, NOTCH2, PIGL
  Stenosis of a peripheral branch of the pulmonary artery. (Human Phenotype Ontology, HP_0004969)
synovial hypertrophy: PRG4
vocal cord paralysis (caused by tumor impingement): SDHAF2, SDHC, SDHD
poor hand-eye coordination: SLC6A8
papillary cystadenoma of the epididymis: CREBBP, VHL
  The presence of a papillary cystadenoma of the epididymis. (Human Phenotype Ontology, HP_0009715)
coarctation of the descending aortic arch: GLI3
  Narrowing or constriction of the aorta localized to the region of the descending trunk of arch of aorta. (Human Phenotype Ontology, HP_0012305)
lethal short-limbed short stature: FGFR3
abnormality of the distal phalanx of the 4th finger: COL2A1
optic nerve compression: CA2, TGFB1, TNFRSF11A
absence of visual evoked potentials: RAB3GAP2
aplasia/hypoplasia of the inner ear: DDX11, EYA1, FGF3
  Aplasia or developmental hypoplasia of the inner ear. (Human Phenotype Ontology, HP_0008774)
abnormality of fatty-acid anion metabolism: ACAD8, ACADM, ACADVL, CPT2, CTNS, HMGCL
  An abnormality of fatty acid anion metabolism. (Human Phenotype Ontology, HP_0010966)
abnormality of circulating leptin level: AGPAT2, BSCL2, LEP
  An abnormal concentration of leptin in the blood. (Human Phenotype Ontology, HP_0004361)
